microRNA set: deoxyguanosine kinase activity (GO:0004138)
Species: Homo sapiens
Database: miEAA, GO Annotations indirect mature

microRNAs (26):
hsa-miR-6830-3p, hsa-miR-370-3p, hsa-miR-5692a, hsa-miR-128-3p, hsa-miR-3074-5p, hsa-miR-6844, hsa-miR-4522, hsa-miR-539-5p, hsa-miR-31-3p, hsa-miR-511-5p, hsa-miR-34a-5p, hsa-miR-3662, hsa-miR-4712-3p, hsa-miR-7152-5p, hsa-miR-1244, hsa-miR-548ah-5p, hsa-miR-548n, hsa-miR-148b-3p, hsa-miR-297, hsa-miR-3978, hsa-miR-548t-5p, hsa-miR-3609, hsa-miR-6893-3p, hsa-miR-890, hsa-miR-548az-5p,
hsa-miR-513b-3p
